# IKZF3 (IKAROS family zinc finger 3)

Organism: Homo sapiens
Source: ChEA3, ARCHS4 co-expression library
Content: the 300 genes whose expression follows the factor's most closely across public RNA-seq samples

Co-expressed genes (300):
MPG, MEI1, SGSM3, FTLP6, SEPTIN6, TRIM38, GIMAP6, ZNF461, VWC2, STYX, SYNGR2, PSD4, AKNA, GFOD1, FNBP1, GVINP1, ETS1, ZNF641, ITGAL, ACAP1, WIPF1, RAMACL, DOCK8, SPN, IKZF1,
SP140, BLK, CD22, CARD11, FAM53B, PTPRC, RPS12P27, FCMR, CYTH1, MAP4K1, ARHGAP30, TMC8, BRI3BP, CD37, RASAL3, STK4, PPP1R16B, TRAF3IP3, NLRC3, IL21R, ARHGAP45, DISC1, CIITA, ZC3H12D, RASSF5,
TMC6, CD79A, CCDC88C, CCDC88B, KLRD1, ICAM3, RCSD1, PIK3CD, LCP1, DOCK2, TCF7, NLRC5, TRAPPC6A, NIBAN3, PLEKHA2, HCLS1, CLEC17A, ARHGEF1, AACS, MOB3A, CORO1A, LY75, RGS9, ZAP70, SEPTIN1,
BCL2, ST3GAL2, STK10, CD53, CARMIL2, SLFN12L, IL16, LIMD2, TBC1D10C, SASH3, PAX5, STK17B, SCIMP, B2M, MS4A1, RHOH, MYO1G, RPL29P19, IL2RB, P2RY8, SEMA4D, PARP15, DEF6, CFLAR, INPP5D,
FCRLA, CD19, JAK3, SP110, CCDC69, RAC2, CLEC2D, BTN3A1, FYB1, FCRL1, DENND1C, PTPN6, ARHGAP27, EVL, CD48, HLA-E, RPS28P7, PTPRCAP, CSK, TRIM22, CYTIP, HLA-DOA, PTK2B, IRF4, ZNF101,
SP100, SLAMF6, HVCN1, SCO1, CD3E, PCED1B, HLA-DQA1, ZNF740, TPT1P4, IL2RG, ANKRD44, DOCK10, P2RX5, PCSK7, HELB, CD247, KLHL6, IKZF2, ATM, FCRL5, BCAS4, HLA-A, FCER2, IFI16, RPL24P7,
LIMD1, RPL27AP, DENND2D, WDFY4, TBC1D27P, RNF213, TAGAP, AICDA, CD226, MBNL1, ARHGAP25, CD6, PYHIN1, ITK, ICOSLG, CD7, SSH2, PDCD1, RPS27P29, ATP5MC2P3, LRRC37A2, KLRK1, FGD3, RPS20P24, CTNNA1,
SYNE3, PPM1M, LSP1, FCRL3, P2RY10, TFEB, FMNL1, TRANK1, TRAC, TAP1, AKAP13, MCOLN2, LCP2, TNFRSF13C, APBB1IP, KIR3DX1, MLLT6, RASGRP2, MDM4, ASS1P12, FCRL2, APOBEC3G, CD8A, IL4R, PIM2,
BCL11B, MINAR2, RIPOR2, RPL23AP75, IL12RB1, RPL23AP43, CA6, XAF1, RASGRP1, INPP4A, SLFN5, TMEM131L, LAPTM5, NDE1, CNR2, APOL6, MX2, STAT6, TSLIG3C, ZNF573, MTND1P9, SIT1, NFATC2, FAM78A, GPR15,
EIF2AK2, CD3G, CD79B, LAT, TXNIP, TNFRSF13B, LY9, CDC42BPB, ZBTB25, RILPL2, APOBEC3C, SUN2, HLA-B, PSMB9, ORAI2, CYLD, GPR174, NCKAP1L, GPSM3, ITGA4, CGAS, KIR2DL1, KLF13, CD28, CDC42SE2,
PARVG, TRBC2, ARHGAP4, RFTN1, SFI1, RASGRP3, NACAP5, TRAF1, BTN3A2, NKG7, ENTPD1, RESF1, IL7R, CAGE1, ADGRE5, GPR171, TIGIT, CASP8, IRF1, CD3D, PRF1, PRKD2, ZBTB32, PARP8, ANKRD12,
RBL2, YWHAE, JADE2, IGHM, GIMAP4, VAV1, SH2D2A, SPIB, ATP2A3, REL, IL10RA, GRAPL, TMEM154, SIPA1, PRKCB, CXCR4, POU2AF1, ARHGAP15, EVI2B, SLC12A6, CXCR5, IRF9, PSTPIP1, GMIP, APOBEC3F
